# Kinome_2850

Organism: Homo sapiens
Source: DSigDB
Evidence: kinase inhibitor profiling, Roche panel

Targets (1):
- FLT3 (fms related receptor tyrosine kinase 3): Ki 6.30957 nM
